PMC10248024-Table2.XLS-IgAN Down-Regulated-Gene
Homo sapiens, Enrichr library Rummagene signatures

Study: PMC10248024
Set type: gene sets mined from supplementary tables of open-access papers
Resource: https://rummagene.com/

Labelled down (103):
- AEBP1 (AE binding protein 1)
- APLNR (apelin receptor)
- APOC1 (apolipoprotein C1)
- C1QA (complement C1q A chain)
- C1QB (complement C1q B chain)
- C3AR1 (complement C3a receptor 1)
- CCL4 (C-C motif chemokine ligand 4)
- CCL4L1 (C-C motif chemokine ligand 4 like 1)
- CCL4L2 (C-C motif chemokine ligand 4 like 2)
- CCL8 (C-C motif chemokine ligand 8)
- CD14 (CD14 molecule)
- CD34 (CD34 molecule)
- CD36 (CD36 molecule (CD36 blood group))
- CD44 (CD44 molecule (IN blood group))
- CDO1 (cysteine dioxygenase type 1)
- CHODL (chondrolectin)
- CLEC5A (C-type lectin domain containing 5A)
- COL15A1 (collagen type XV alpha 1 chain)
- COL1A1 (collagen type I alpha 1 chain)
- COL1A2 (collagen type I alpha 2 chain)
- COL3A1 (collagen type III alpha 1 chain)
- COL5A2 (collagen type V alpha 2 chain)
- COL6A3 (collagen type VI alpha 3 chain)
- COLEC12 (collectin subfamily member 12)
- CRIP1 (cysteine rich protein 1)
- CRTAM (cytotoxic and regulatory T cell molecule)
- CSF1R (colony stimulating factor 1 receptor)
- CTHRC1 (collagen triple helix repeat containing 1)
- CX3CR1 (C-X3-C motif chemokine receptor 1)
- CXCL10 (C-X-C motif chemokine ligand 10)
- CXCL11 (C-X-C motif chemokine ligand 11)
- CYBB (cytochrome b-245 beta chain)
- CYSLTR1 (cysteinyl leukotriene receptor 1)
- ECM1 (extracellular matrix protein 1)
- EMP3 (epithelial membrane protein 3 (MAM blood group))
- FN1 (fibronectin 1)
- FNDC1 (fibronectin type III domain containing 1)
- FPR2 (formyl peptide receptor 2)
- FPR3 (formyl peptide receptor 3)
- FXYD5 (FXYD domain containing ion transport regulator 5)
- GATA3 (GATA binding protein 3)
- GJA4 (gap junction protein alpha 4)
- GPR65 (G protein-coupled receptor 65)
- GUCY1A1 (guanylate cyclase 1 soluble subunit alpha 1)
- HBB (hemoglobin subunit beta)
- HBD (hemoglobin subunit delta)
- HCLS1 (hematopoietic cell-specific Lyn substrate 1)
- HHEX (hematopoietically expressed homeobox)
- HLA-DQA1 (major histocompatibility complex, class II, DQ alpha 1)
- HLA-DQA2 (major histocompatibility complex, class II, DQ alpha 2)
- HLX (H2.0 like homeobox)
- HTR2B (5-hydroxytryptamine receptor 2B)
- IDO1 (indoleamine 2,3-dioxygenase 1)
- IFI30 (IFI30 lysosomal thiol reductase)
- IGSF6 (immunoglobulin superfamily member 6)
- IL10RA (interleukin 10 receptor subunit alpha)
- IL1B (interleukin 1 beta)
- IL33 (interleukin 33)
- JCHAIN (joining chain of multimeric IgA and IgM)
- LPAR6 (lysophosphatidic acid receptor 6)
- LUM (lumican)
- LYL1 (LYL1 basic helix-loop-helix family member)
- LYZ (lysozyme)
- MECOM (MDS1 and EVI1 complex locus)
- MMP2 (matrix metallopeptidase 2)
- MN1 (MN1 proto-oncogene, transcriptional regulator)
- MOXD1 (monooxygenase DBH like 1)
- MPEG1 (macrophage expressed 1)
- MS4A7 (membrane spanning 4-domains A7)
- NDC80 (NDC80 kinetochore complex component)
- NETO2 (neuropilin and tolloid like 2)
- NRARP (NOTCH regulated ankyrin repeat protein)
- OLFML3 (olfactomedin like 3)
- OMD (osteomodulin)
- PCDH18 (protocadherin 18)
- PLA2G4A (phospholipase A2 group IVA)
- PLA2G7 (phospholipase A2 group VII)
- POSTN (periostin)
- PRAG1 (PEAK1 related, kinase-activating pseudokinase 1)
- PTGS1 (prostaglandin-endoperoxide synthase 1)
- RRM2 (ribonucleotide reductase regulatory subunit M2)
- RTN1 (reticulon 1)
- SELE (selectin E)
- SFRP2 (secreted frizzled related protein 2)
- SNAI2 (snail family transcriptional repressor 2)
- SOX17 (SRY-box transcription factor 17)
- SOX18 (SRY-box transcription factor 18)
- SRPX2 (sushi repeat containing protein X-linked 2)
- SUCNR1 (succinate receptor 1)
- SYNPO2 (synaptopodin 2)
- SYT11 (synaptotagmin 11)
- TAC1 (tachykinin precursor 1)
- TCIM (transcriptional and immune response regulator)
- TGFBI (transforming growth factor beta induced)
- THBS2 (thrombospondin 2)
- TMEM200A (transmembrane protein 200A)
- TOP2A (DNA topoisomerase II alpha)
- TWIST1 (twist family bHLH transcription factor 1)
- TYROBP (transmembrane immune signaling adaptor TYROBP)
- UBD (ubiquitin like modifier D)
- UCHL1 (ubiquitin C-terminal hydrolase L1)
- UCP2 (uncoupling protein 2)
- VSIG4 (V-set and immunoglobulin domain containing 4)
